# osteosarcoma cell

Organism: Homo sapiens
Source: Enrichr library Tissue Protein Expression from ProteomicsDB
Set type: proteins with high abundance in a cell line or tissue by mass spectrometry
Resource: https://www.proteomicsdb.org/

Genes (301):
EVX1, PRDM7, NR6A1, GNL3, SNTA1, NCAPH, GXYLT2, ANKRD30A, FADS2, IBSP, BMP1, CEBPZ, POT1, ZNF382, ATP9B, CACNA2D3, RYR1, ZNF148, SLC9B2, UTP20, HAO2, ATP10D, TRPV2, IL17B, NCAPG,
ASPM, CLEC11A, BTBD10, INTS7, YIPF5, XAGE2, CCDC116, PARPBP, SLC52A2, GARRE1, ADGRG4, STRBP, MYOT, C16orf96, TNNT3, COL11A2, TNNC2, RNF13, ANGPT4, PLK1, SRL, MAPKAPK5, DCAF10, SATB2, FKBP14,
TREM1, MYL3, ACTA1, LMO7, CD19, MYO1A, C10orf67, TOE1, GRIP1, SEL1L2, LOX, CDC23, KERA, TUT4, ATP6V0A4, SLC12A4, FZD6, FPR2, CTSK, CHAD, CHPF2, LRRC49, FXYD1, RPF2, FBN2,
ADSS1, KLHL22, TMEM165, SZT2, MYH7, CILP2, ANKZF1, MYH4, AQP6, COL5A2, APOBEC2, RRP9, WDR3, NOC2L, IGSF1, LRRC4C, AK5, AMPD1, CGREF1, CHRM5, WDR19, SLC5A4, SLC9A2, TTC3, EXOC3L2,
H1-6, PRPH, SMPD3, NCOR1, MRPL41, ACTN2, MAGED1, TNNI2, EMG1, TCAP, NF2, GTPBP4, CYP2U1, IFIT2, LRRC15, MRTO4, FCER1A, ADCK2, MYH2, MYO7B, MYOM3, PANX3, OSBPL5, WDR70, GFPT2,
INVS, TNNI1, NPFFR1, HSD17B13, ANO3, PGAP1, ADAMTS10, ZMYM2, PRR12, SLC1A3, ZNF609, TSPYL5, RPL7L1, KCNJ5-AS1, MYOZ1, TOP2A, MAP2, SGMS2, TMEM119, CAAP1, KRT12, COL22A1, ZNF326, MYOZ3, TAX1BP1,
INSIG2, MYL11, MRPL10, RFLNA, OR2M3, MT1A, SALL4, BRAT1, NAA40, UHMK1, SP7, MYOM2, MYBPC1, TNNC1, TMOD4, ALPL, MYL5, PHLPP1, SLC37A2, EXT1, DUS3L, DOCK3, MYOZ2, SNX20, CEACAM21,
C1QTNF1, PHEX, ONECUT1, TAAR1, GCM2, SMYD1, PPP1R10, CAMK2B, HCST, EIF4G3, PXDC1, AGXT, CMYA5, DDX27, RBM28, NNAT, ACP5, ACTN3, MYO1H, PINK1, XKR3, APC2, NYAP1, EFHD1, FAM169BP,
ECSCR, TGFB1, GLMN, IGHE, ATP2A1, MLLT11, UBN2, TRPT1, OR8B8, MPP3, SLC25A2, CARMIL3, CHCHD2, AFG2B, PEX1, HERC3, TK1, PRORP, TTYH2, UBE2Q2, SLC24A2, CLEC4E, CARD19, DDX50, SPAM1,
P3H4, ETAA1, PHOSPHO1, MTFP1, GTF3C1, MMP13, MYBPC2, PKHD1, DNAH14, ASPDH, BCAT1, MYL2, MMP27, LAS1L, DNTT, KDELR3, LMTK3, RSF1, POU2AF1, ZNF99, GCNT7, ANKRD1, NOC4L, MYH13, AKAP17A,
NBEAL1, FADS1, ATP6V0D2, ROBO2, RTTN, NKX2-1, DAB2IP, PDCD2L, OBSCN, MYCBP2, IFITM5, ANKRD7, PRSS33, CELSR3, WDR75, ARL5B, HMGCR, ANAPC7, COX11, UTP15, PIM2, FAM20C, AK8, DEFB119, DMP1,
KIDINS220, PRR18, NEURL4, SMARCD2, FBXO3, FAAH2, HS2ST1, KIF21B, CDY1, CASQ2, TRMT5, WNT9A, TAC3, PDCD11, MXRA8, FTSJ3, MTRF1, TSPAN3, MYH1, SLC25A39, CDKN2A, TNNT1, SYPL2, TRHDE, SPC24,
SDAD1
